# BBS9

Organism: Homo sapiens
Source: miEAA, miRTarBase mature

microRNAs (21):
hsa-miR-4709-3p, hsa-miR-5088-3p, hsa-miR-5006-3p, hsa-miR-8067, hsa-miR-8084, hsa-miR-676-5p, hsa-miR-6875-3p, hsa-miR-1264, hsa-miR-204-5p, hsa-miR-211-5p, hsa-miR-4778-3p, hsa-miR-4755-5p, hsa-miR-5582-3p, hsa-miR-3121-5p, hsa-miR-28-3p, hsa-miR-335-5p, hsa-miR-623, hsa-miR-3185, hsa-miR-6508-5p, hsa-miR-1248, hsa-miR-3124-3p
